Set: TRAPPC12-AS1
Species: Homo sapiens
Database: Enrichr library lncHUB lncRNA Co-Expression
Set type: genes whose expression correlates most with the named gene across public RNA-seq samples
Resource: https://amp.pharm.mssm.edu/lnchub/

Genes (100):
- ACAP3 (ArfGAP with coiled-coil, ankyrin repeat and PH domains 3)
- AGAP4 (ArfGAP with GTPase domain, ankyrin repeat and PH domain 4)
- AGAP5 (ArfGAP with GTPase domain, ankyrin repeat and PH domain 5)
- AGAP6 (ArfGAP with GTPase domain, ankyrin repeat and PH domain 6)
- ANKRD11 (ankyrin repeat domain 11)
- ANO8 (anoctamin 8)
- ATAT1 (alpha tubulin acetyltransferase 1)
- ATXN2L (ataxin 2 like)
- CLASP1 (cytoplasmic linker associated protein 1)
- CLHC1 (clathrin heavy chain linker domain containing 1)
- CMTM1 (CKLF like MARVEL transmembrane domain containing 1)
- CRAMP1 (cramped chromatin regulator 1)
- DENND4B (DENN domain containing 4B)
- DIP2A (DIP2 acetate--CoA ligase A)
- DNAH1 (dynein axonemal heavy chain 1)
- DNAJC27 (DnaJ heat shock protein family (Hsp40) member C27)
- EP400 (E1A binding protein p400)
- FAM193A (family with sequence similarity 193 member A)
- FBXO41 (F-box protein 41)
- GGA3 (golgi associated, gamma adaptin ear containing, ARF binding protein 3)
- GOLGA6L10 (golgin A6 family like 10)
- GOLGA6L4 (golgin A6 family like 4)
- GPATCH8 (G-patch domain containing 8)
- HCFC1 (host cell factor C1)
- HECTD4 (HECT domain E3 ubiquitin protein ligase 4)
- HERC2 (HECT and RLD domain containing E3 ubiquitin protein ligase 2)
- INTS3 (integrator complex subunit 3)
- KIDINS220 (kinase D interacting substrate 220)
- KMT2D (lysine methyltransferase 2D)
- L3MBTL1 (L3MBTL histone methyl-lysine binding protein 1)
- LENG8 (leukocyte receptor cluster member 8)
- LRRC37B (leucine rich repeat containing 37B)
- MADD (MAP kinase activating death domain)
- MAN2A2 (mannosidase alpha class 2A member 2)
- MAPK8IP3 (mitogen-activated protein kinase 8 interacting protein 3)
- MATCAP1 (microtubule associated tyrosine carboxypeptidase 1)
- MAU2 (MAU2 sister chromatid cohesion factor)
- MED12 (mediator complex subunit 12)
- MZF1 (myeloid zinc finger 1)
- NAA40 (N-alpha-acetyltransferase 40, NatD catalytic subunit)
- NEURL4 (neuralized E3 ubiquitin protein ligase 4)
- NPIPA1 (nuclear pore complex interacting protein family member A1)
- NPIPB13 (nuclear pore complex interacting protein family, member B13)
- NPIPB2 (nuclear pore complex interacting protein family member B2)
- NPIPB4 (nuclear pore complex interacting protein family member B4)
- NPIPB5 (nuclear pore complex interacting protein family member B5)
- NPIPB6 (nuclear pore complex interacting protein family member B6)
- NPIPB8 (nuclear pore complex interacting protein family member B8)
- NPIPB9 (nuclear pore complex interacting protein family member B9)
- NR2C2 (nuclear receptor subfamily 2 group C member 2)
- PGBD4 (piggyBac transposable element derived 4)
- PHF21A (PHD finger protein 21A)
- PKD1 (polycystin 1, transient receptor potential channel interacting)
- RBM4B (RNA binding motif protein 4B)
- RFX7 (regulatory factor X7)
- RSKR (ribosomal protein S6 kinase related)
- SEC31B (SEC31 homolog B, COPII component)
- SETD1B (SET domain containing 1B, histone lysine methyltransferase)
- SETD5 (SET domain containing 5)
- SFSWAP (splicing factor SWAP)
- SIN3B (SIN3 transcription regulator family member B)
- SLC35E2A (solute carrier family 35 member E2A (pseudogene))
- SLC35E2B (solute carrier family 35 member E2B)
- SLX4 (SLX4 structure-specific endonuclease subunit)
- SMARCC2 (SWI/SNF related BAF chromatin remodeling complex subunit C2)
- SRCAP (Snf2 related CREBBP activator protein)
- SRRM2 (serine/arginine repetitive matrix 2)
- STK36 (serine/threonine kinase 36)
- SUGP2 (SURP and G-patch domain containing 2)
- SUPT7L (SPT7 like, STAGA complex subunit gamma)
- SYNGAP1 (synaptic Ras GTPase activating protein 1)
- TAF1C (TATA-box binding protein associated factor, RNA polymerase I subunit C)
- TAS2R5 (taste 2 receptor member 5)
- TCERG1 (transcription elongation regulator 1)
- TEX22 (testis expressed 22)
- TEX52 (testis expressed 52)
- TMEM94 (transmembrane protein 94)
- TNPO2 (transportin 2)
- TP53BP1 (tumor protein p53 binding protein 1)
- TSC1 (TSC complex subunit 1)
- TSSK2 (testis specific serine kinase 2)
- TSSK3 (testis specific serine kinase 3)
- TSSK4 (testis specific serine kinase 4)
- TUBGCP4 (tubulin gamma complex component 4)
- TUBGCP6 (tubulin gamma complex component 6)
- VPS39 (VPS39 subunit of HOPS complex)
- WDR37 (WD repeat domain 37)
- ZMIZ1 (zinc finger MIZ-type containing 1)
- ZNF142 (zinc finger protein 142)
- ZNF169 (zinc finger protein 169)
- ZNF276 (zinc finger protein 276)
- ZNF445 (zinc finger protein 445)
- ZNF605 (zinc finger protein 605)
- ZNF609 (zinc finger protein 609)
- ZNF621 (zinc finger protein 621)
- ZNF70 (zinc finger protein 70)
- ZNF785 (zinc finger protein 785)
- ZNF8 (zinc finger protein 8)
- ZSCAN29 (zinc finger and SCAN domain containing 29)
- ZSWIM8 (zinc finger SWIM-type containing 8)
